# NFAT5 (nuclear factor of activated T cells 5)

Organism: Homo sapiens
Source: ChEA3 tissue library, innate immunity
Content: genes co-expressed with the factor in samples of this tissue

Co-expressed genes (300):
MED1, SCAF8, UBR4, FNBP4, ASH1L, EP300, RBBP6, MED13, PRRC2C, CREBBP, SMG1, UBAP2, MED13L, TOP1, PIP5K1A, BRAF, BAZ2A, BPTF, ADNP2, CHD2, PRP4K, KHDC4, GATAD2B, SON, OSBP,
INO80D, KRR1, FAM193A, SPEN, U2SURP, INTS6, PHF8, CPSF7, CCNT1, ATL2, NIPBL, ZNF207, STK35, SBNO1, CDK12, PCF11, POM121, HNRNPC, POGZ, MYSM1, RAB21, BRPF3, DLX2, ZFC3H1, TET3,
ZC3H11A, REL, LARP1B, KANSL1, NFYA, HUWE1, ATXN2, ZNF621, SMG1P7, POM121C, SMC4, GPATCH8, AP1G1, LRIF1, BRD4, INTS2, NAA15, USP34, PDP2, SCAF4, SRCAP, USP7, TXLNG, UBR5, RBM27,
CCAR1, TCERG1, OTUD7B, TRIM33, CBLL1, BAZ1B, TRRAP, DCAF1, SMG7, KMT2E, SENP1, ANKRD17, PAXBP1, TRIP11, FUBP1, RICTOR, CCNK, CRAMP1, ESPL1, KANSL1L, UTP20, WAC, PSPC1, ATAD5, DHX15,
KMT2B, ZCCHC8, CNOT4, NOM1, RBM26, EIF5, NUP153, ARID4B, ARIH1, BRD1, RGPD2, RPS6KB1, NPIPB5, UPF2, ZC3H4, SFPQ, EP400, CSPP1, SLMAP, DBF4B, LNP1, KMT2D, LATS1, KDM2A, PPP6R3,
YTHDC1, TNRC6A, MCM8, EPC2, RIF1, RBM28, OTUD4, ZNF24, TAF4, DDX39B, SIRT1, PPP2R2A, PAPOLG, BCLAF1, PMS2P3, SRP72, KIF14, ZBTB11, SIK3, NEMP1, ATXN1L, SCML2, BEND3P3, YOD1, CH507-236L23.2,
CH507-338C24.2, BRWD3, TASOR2, DUXAP9, KIF20B, SRRT, KLHL15, PAXIP1, KMT2C, ERICH4, MED12, STAG1, NUP50, ZC3H18, SEC24A, LEMD3, TMEM39A, GABPB1, RYBP, MDC1, SUZ12, SLC7A1, ZNF841, SAP130, OTUD3,
DHX36, BCORL1, ARL13B, C1orf116, USF3, DNAJA1, GTF2IP12, AFF4, TCF7L2, CHD1, ATF1, PPP4R2, MED14, AHCTF1, TDG, BRD2, RPSAP52, ASXL2, AC141586.5, DDX21, SETD1A, USP14, LCOR, PRRC2A, DCAF10,
PDPK2P, VIRMA, HSP90AB1, ARID1A, PHIP, PPP1R12A, DENND4A, SLC38A2, USP53, ZNF721, TMEM131, ZFR, HMGXB4, DNAJC21, POLR2A, CDH24, LVRN, PRPF40A, ILF3, ZDHHC11, DNA2, SLC25A31, LARP4, ZNF37A, THOC2,
TNXB, OR7E94P, INO80, MKLN1, UBAP2L, ATXN7, YTHDF3, RBM33, CTC-471F3.5, SIX4, NUP160, SLC10A5, WBP11, CWC22, BDP1, SMG1P6, KCND1, OR7E7P, PKN2, SETD2, LRRC66, RP11-175I6.1, PPP4R3B, ASXL1, ARK2N,
RP11-274B21.2, KPNB1, MIER3, EIF3A, ZNF587, ZKSCAN8, BAZ1A, PHLPP2, CSNK1G1, ZBTB35, CNTF, PABIR2, CCDC59, TRIB1, OR2H2, MPV17L, SLTM, RUMY3, TARS1, PAPOLA, TERF2, KIF18A, MARK2P6, GOSR1, ZCCHC3,
AC108463.2, KRTAP5-1, ZNF432, NEB, RNF115, HMMR, SIN3A, STIL, NPIPB11, KHSRP, PIK3C3, PPRC1, SPDYE16, ATP2A2, RP11-1070B7.1, USP42, TAOK3, PRR11, PUM1, ATP8B2, TAB2, AL365181.1, RAB3GAP2, FBXW7, SPAG1
